Phenotype: increased tail bud apoptosis
Species: Mus musculus
Database: Mouse Genome Informatics, Mammalian Phenotype annotations of single-gene genotypes
Description: increased number of cells undergoing programmed cell death in the primordial region of the embryo that arises to form the tail of the adult
Identifier: MP:0012277
Parent terms: is a increased embryonic tissue cell apoptosis

Genes whose perturbation gives this phenotype (3):
- Msgn1 (mesogenin 1): Msgn1<tm1Wb>/Msgn1<tm1Wb> PMID:11124811
- Dnaaf2 (dynein, axonemal assembly factor 2): Dnaaf2<tm1.1(KOMP)Vlcg>/Dnaaf2<tm1.1(KOMP)Vlcg> PMID:31107948
- Fn1 (fibronectin 1): Fn1<tm2.1Ref>/Fn1<tm2.1Ref> PMID:17591922
